GO term: sodium ion binding
Species: Gallus gallus
Database: Gene Ontology annotations
Description: Binding to a sodium ion (Na+).
Identifier: GO:0031402
Synonyms: Na+ ion binding
Parent terms: is a alkali metal ion binding
Aspect: molecular function
Evidence codes: IEA electronic annotation; ISS sequence or structural similarity

Genes annotated directly (1):
- CAPN3 (calpain 3): enables, IEA; ISS

Genes annotated directly: enables, IEA (4):
PDXK, SCN8A, SLC34A2, SLC6A4
